19356222-SuppTable2
Homo sapiens, Harmonizome dataset GeneSigDB Published Gene Signatures

Study: PMID:19356222
Link: http://genesigdb.org/genesigdb/signaturedetail.jsp?signatureId=19356222-SuppTable2
Set type: PubMedID
Association: gene-PubMedID associations by PubMedID of publication reporting gene signature
Measurement: association by data aggregation

Genes (19):
FCGBP, GCG, RARRES1, SI, CD177, SPINK4, CEL, CLCA1, CA2, B3GALT5, REG4, MUC2, CA1, CA4, PLA2G2A, CLDN8, CLCA4, INSL5, ITLN1
